Loxosceles gaucho: curated Gene Ontology annotations
Source: UniProt-GOA
Evidence codes: EXP inferred from experiment

extracellular region (cellular component, GO:0005576)
- P69502 (Dermonecrotic toxin LgSicTox-alphaI-Loxn-A): located in, EXP PMID:12760418
- P0C2K4 (Dermonecrotic toxin LgSicTox-beta-LOXN2): located in, EXP PMID:15852345
- P0C2K6 (Dermonecrotic toxin LgSicTox-beta-LOXN4): located in, EXP PMID:15852345
- P0C2K8 (Dermonecrotic toxin LgSicTox-LOXN6): located in, EXP PMID:15852345
- P0C2K9 (Dermonecrotic toxin LgSicTox-beta-LOXN8): located in, EXP PMID:15852345
- K9USW8 (Dermonecrotic toxin LgSicTox-alphaIC1): located in, EXP PMID:30563217
- P0C2K3 (Dermonecrotic toxin LgSicTox-beta-LOXN1/LOXN7): located in, EXP PMID:15852345
- P0C2K2 (Dermonecrotic toxin LgSicTox-alphaI-1): located in, EXP PMID:8819009
- P0C2K5 (Dermonecrotic toxin LgSicTox-beta-LOXN3): located in, EXP PMID:15852345
- P0C2K7 (Dermonecrotic toxin LgSicTox-LOXN5): located in, EXP PMID:15852345
